Organism: Saccharomyces cerevisiae S288C
Source: Gene Ontology annotations
Aspect: cellular component
Evidence codes: IDA direct assay; IMP mutant phenotype; NAS non-traceable author statement

Genes annotated directly (19):
- LSM2 (Sm-like protein LSM2): part of, NAS PMID:11720284
- LSM3: part of, NAS PMID:11720284
- LSM4 (U6 snRNA complex subunit LSM4): part of, NAS PMID:11720284
- LSM5 (RNA-binding protein LSM5): part of, NAS PMID:11720284
- LSM6: part of, NAS PMID:11720284
- LSM7 (Sm-like protein LSM7): part of, NAS PMID:11720284
- LSM8: part of, NAS PMID:11720284
- PRP3: part of, NAS PMID:11720284
- PRP31: part of, NAS PMID:11720284
- PRP4: part of, NAS PMID:11720284
- PRP6: part of, IMP PMID:2147224
- SMB1 (mRNA splicing protein SMB1): part of, NAS PMID:11720284
- SMD1 (mRNA splicing protein SMD1): part of, NAS PMID:11720284
- SMD2 (mRNA splicing protein SMD2): part of, NAS PMID:11720284
- SMD3 (mRNA splicing protein SMD3): part of, NAS PMID:11720284
- SME1 (mRNA splicing protein SME1): part of, NAS PMID:11720284
- SMX2 (mRNA splicing protein SMX2): part of, NAS PMID:11720284
- SMX3 (mRNA splicing protein SMX3): part of, NAS PMID:11720284
- SNU13 (RNA binding protein SNU13): part of, NAS PMID:11720284

Shown not to apply (1):
- PRP6 : part of, IDA PMID:8479905

GO term: U4/U6 snRNP
A ribonucleoprotein complex that contains the extensively base paired small nuclear RNAs U4 and U6, a heptameric ring of Sm proteins associated with U4, the Lsm2-8 heptameric ring complex associated with U6, as well as several proteins that are unique to the U4 snRNP or U6 snRNPs, some of which remain associated with the U4/U6 snRNA both while the U4 snRNP is free or assembled into a series of spliceosomal complexes.
Identifier: GO:0071001
Parent terms: is a spliceosomal snRNP complex
